# protein-FAD linkage

Organism: Mus musculus
Source: Gene Ontology annotations
Aspect: biological process
Evidence codes: ISO sequence orthology; ISS sequence or structural similarity

The formation of a linkage between a protein amino acid and flavin-adenine dinucleotide (FAD).

Genes annotated directly (1):
- Sdhaf2 (succinate dehydrogenase complex assembly factor 2): involved in, ISS; ISO

Identifier: GO:0018293
Parent terms: is a protein modification process
